GO term: D-lactate dehydrogenase (quinone) activity
Species: Escherichia coli K-12
Database: Gene Ontology annotations
Description: Catalysis of the reaction: (R)-lactate + an ubiquinone = pyruvate + an ubiquinol.
Identifier: GO:0102029
Parent terms: is a D-lactate dehydrogenase activity; is a (2R)-hydroxyacid dehydrogenase (quinone) activity
Aspect: molecular function
Evidence codes: EXP inferred from experiment; IEA electronic annotation

Genes annotated directly (1):
- dld (quinone-dependent D-lactate dehydrogenase): enables, EXP PMID:3013300; EXP PMID:7578233; IEA
